Organism: Homo sapiens
Source: CellMarker 2.0
Tissue: Placenta
Condition: normal

Marker genes (4):
- CD14 (CD14 molecule): single-cell sequencing (PMID 28830992)
- CD52 (CD52 molecule): single-cell sequencing (PMID 28830992)
- CD83 (CD83 molecule): single-cell sequencing (PMID 28830992)
- CD86 (CD86 molecule): single-cell sequencing (PMID 28830992)

Cell type: Dendritic cell, Placenta
Cell Ontology: CL:0000451
Papers: Integrative single-cell and cell-free plasma RNA transcriptomics elucidates placental cellular dynamics. Proceedings of the National Academy of Sciences of the United States of America 2017 (PMID 28830992)
